Organism: Rattus norvegicus
Source: Gene Ontology annotations
Aspect: biological process
Evidence codes: IBA biological aspect of ancestor; IDA direct assay; IEA electronic annotation; IMP mutant phenotype; ISO sequence orthology; ISS sequence or structural similarity

Genes annotated directly (19):
- Abcd3 (ATP binding cassette subfamily D member 3): involved in, IBA; IEA; ISO
- Tmem135 (transmembrane protein 135): involved in, IDA PMID:17522052
- Pex11a (peroxisomal biogenesis factor 11 alpha): involved in, ISS; IEA; ISO
- Pex14 (peroxisomal biogenesis factor 14): involved in, IDA PMID:10212238
- Pex7 (peroxisomal biogenesis factor 7): involved in, ISO
- Pex11b (peroxisomal biogenesis factor 11 beta): involved in, IEA; ISO
- Abcd1 (ATP binding cassette subfamily D member 1): involved in, IBA; ISO
- Plaat3 (phospholipase A and acyltransferase 3): involved in, ISS; ISO
- Pex5 (peroxisomal biogenesis factor 5): acts upstream of or within, ISO
- Pex6 (peroxisomal biogenesis factor 6): involved in, IMP PMID:7493019; IEA; ISO
- Pex1 (peroxisomal biogenesis factor 1): involved in, IEA; ISO
- Pex3 (peroxisomal biogenesis factor 3): involved in, IMP PMID:10848631; IEA; ISO
- Pex12 (peroxisomal biogenesis factor 12): involved in, IMP PMID:9632816; IBA; IEA; ISO
- Pex19 (peroxisomal biogenesis factor 19): involved in, ISO
- Abcd2 (ATP binding cassette subfamily D member 2): involved in, IBA
- Pex2 (peroxisomal biogenesis factor 2): involved in, IEA; IBA; ISO
- Pex10 (peroxisomal biogenesis factor 10): involved in, IEA; ISO
- Plaat1 (phospholipase A and acyltransferase 1): acts upstream of or within, ISO
- Pex16 (peroxisomal biogenesis factor 16): involved in, IBA; IEA; ISO

Further genes annotated to more specific terms (16):
Pex39 Usp9x Fis1 Dnm1l Rab8b Sec16b Trim37 Opa1 Pex26 Acot8 Pex13 Lonp2 Mff Acox1 Pex11g Pex5l

GO term: peroxisome organization
A process that is carried out at the cellular level which results in the assembly, arrangement of constituent parts, or disassembly of a peroxisome. A peroxisome is a small, membrane-bounded organelle that uses dioxygen (O2) to oxidize organic molecules.
Identifier: GO:0007031
Synonyms: peroxisome organisation
Parent terms: is a organelle organization
Child terms with annotated genes: peroxisome membrane biogenesis (4); peroxisome fission (11); ER-dependent peroxisome organization (2); protein localization to peroxisome (19)
